Set: Renal A-498 BTO:0003769 A498 NCI60
Species: Homo sapiens
Database: Enrichr library ProteomicsDB 2020
Set type: proteins with high abundance in a cell line or tissue by mass spectrometry
Resource: https://www.proteomicsdb.org/

Genes (225):
ACTN4, ADAT1, AHNAK, AHSG, AKR1B1, AKR1B10, AKT1S1, ALDH1A1, ANKRD16, AP4S1, APBB2, ARFGAP1, ARHGAP39, ARHGEF35, ARHGEF5, ARL3, ARMC7, ARMC9, AS3MT, ASRGL1, ATG13, ATOX1, BAD, BAG3, BARD1,
BCOR, BICD1, BLVRB, CALD1, CAP2, CAPG, CARD10, CASZ1, CBFA2T2, CBR3, CBX3, CD109, CEP78, CHURC1, CLEC3B, CNN3, COL14A1, COL5A2, COPZ2, CPEB4, CROT, CRYAB, CSPP1, CYRIA, DAB2,
DAPK1, DEPTOR, DLG5, DNAJB4, DNM1, DOHH, DPYSL4, DVL3, EFHD1, EIF5A, EPC1, EPS8L1, EPS8L2, EVI5, EVI5L, FAAP100, FBXL8, FBXO11, FCER1G, FHL2, FILIP1L, FRMD4A, GDF15, GLO1, GOLGA1,
GSTM3, GTF2IRD1, HAPLN1, HINT1, HNRNPA1, HOMER3, HPCAL1, HS1BP3, HSPB1, HSPB8, IFT122, IFT27, IFT74, IGF2, IGFBP3, IL18R1, IRS2, ITGB8, ITSN1, KANK1, KBTBD2, KBTBD4, KCTD10, KCTD3, KCTD9,
KDM1B, KDM6A, KIF3C, KIFC3, KLC3, KRT23, LACTB2, LARP6, LATS1, LBH, LMTK2, LRRK1, LYST, MANSC1, MAP1B, MAP7D2, MAPDA, MAPRE3, MBNL2, MCC, MEA1, MED7, METAP2, MPP7, MTAP,
MTPN, NACC2, NAXE, NDEL1, NDRG1, NEFL, NEFM, NFIC, NFIX, NHERF1, NR2C2AP, NTAN1, NTAQ1, P3H2, PCGF6, PDLIM1, PDRG1, PGAM1, PHF12, PHF21A, PHLDA3, PIBF1, PLIN2, PLIN3, PLS3,
PLXNA2, POC5, PPIL3, PPME1, PPP1R13L, PRKAG2, PRKAR1B, RAB11FIP5, RASSF7, REST, RGL2, RILPL1, RIPK2, RPL10, SEMA3C, SENP6, SEPTIN10, SEPTIN3, SH2D4A, SH3BP5L, SH3GL1, SHB, SHKBP1, SIK2, SMYD2,
SNCG, SNX14, SNX16, SPDL1, SREBF2, SRGAP1, STARD13, STXBP4, STYX, SULT1A1, SYNM, SYNPO, TADA1, TAF9, TANC2, TBC1D2, TBC1D22B, TBX3, TFPI, TGFBI, TGM2, TMSB10, TNC, TNRC18, TNRC6C,
TNS3, TP53BP2, TP53I3, TPCN1, TPM1, TPM4, TRERF1, TRIM16, TRIO, TRIP6, TRPS1, TTC21B, TTC28, TUBA4A, TUFT1, USP40, VCAN, VPS13B, WDSUB1, WWC3, YPEL5, YWHAG, YWHAQ, ZBTB2, ZYX
